Organism: Homo sapiens
Source: miEAA, miRTarBase mature

microRNAs (34):
- hsa-miR-155-5p
- hsa-miR-4635
- hsa-miR-4775
- hsa-miR-494-3p
- hsa-miR-510-3p
- hsa-miR-526b-5p
- hsa-miR-548a-5p
- hsa-miR-548ab
- hsa-miR-548ad-5p
- hsa-miR-548ae-5p
- hsa-miR-548ak
- hsa-miR-548am-5p
- hsa-miR-548ap-5p
- hsa-miR-548aq-5p
- hsa-miR-548ar-5p
- hsa-miR-548as-5p
- hsa-miR-548au-5p
- hsa-miR-548ay-5p
- hsa-miR-548az-5p
- hsa-miR-548b-5p
- hsa-miR-548bb-5p
- hsa-miR-548c-5p
- hsa-miR-548d-5p
- hsa-miR-548h-5p
- hsa-miR-548i
- hsa-miR-548j-5p
- hsa-miR-548n
- hsa-miR-548o-5p
- hsa-miR-548t-5p
- hsa-miR-548w
- hsa-miR-548y
- hsa-miR-559
- hsa-miR-578
- hsa-miR-590-3p

microRNA set: TM6SF1
